CAV1
Homo sapiens, Harmonizome dataset Hub Proteins Protein-Protein Interactions

caveolin 1, caveolae protein, 22kDa. The scaffolding protein encoded by this gene is the main component of the caveolae plasma membranes found in most cell types. The protein links integrin subunits to the tyrosine kinase FYN, an initiating step in coupling integrins to the Ras-ERK pathway and promoting cell cycle progression. The gene is a tumor suppressor gene candidate and a negative regulator of the Ras-p42/44 mitogen-activated kinase cascade. Caveolin 1 and caveolin 2 are located next to each other on chromosome 7 and express colocalizing proteins that form a stable hetero-oligomeric complex. Mutations in this gene have been associated with Berardinelli-Seip congenital lipodystrophy. Alternatively spliced transcripts encode alpha and beta isoforms of caveolin 1.[provided by RefSeq, Mar 2010] (NCBI Entrez Gene Database, 857)

Link: http://www.ncbi.nlm.nih.gov/gene/857
Set type: hub protein
Association: protein-hub protein associations from aggregated protein-protein interaction data
Measurement: association by data aggregation

Genes (117):
GRK5 MAPK3 AKAP1 PLD2 S1PR1 GJB1 TRPC1 RAC1 TSC2 INSR NEDD8 TOLLIP KDR BMPR2 NTRK1 GJA3 NOS2 UBE2M TNFRSF1B CAVIN1 PRNP CAV2 IGHA1 STRN4 CSNK2A1
IGFBP3 ERBB2 ABL1 AQP3 LRP1 GJA1 AR SRC ITGB1 IGKC NOS3 TGFBR1 ABCB1 TLR4 STX3 CD40 SMAD2 IRAK1 DAG1 CAV1 RCVRN HTR1F ITGB4 ACVRL1 PDGFRB
TNF TNFRSF1A ESR1 FYN PTPN1 PLA2G4A NGFR GRB7 IRS1 GNAI2 ITGB5 ILK CSK RHOA ITGB3 TRADD PPP1CA PTPN6 PDGFRA ITGB7 TRAF2 PTGS2 TRAF6 HRAS CSNK2A2
GRK2 BSG BMX PCED1A ITGB8 DNM1 CDH1 NEU3 SCP2 GJB2 IGF1R APP EDNRB PFKM STRN ITGB6 DMBT1 STOML3 PTPRF MALL PTEN RADIL POU3F3 ACTB EGFR
LRP6 SOS1 GRK1 SNAP25 MMP14 ID1 PTPN11 MAPK1 FLOT1 CYB5R3 FLOT2 PLD1 BTK BST1 FLNA PRKACA CTNNB1
